osmotic stress resistance: increased
Saccharomyces cerevisiae S288C, Saccharomyces Genome Database phenotype annotations

The level of resistance to high or low osmolarity.

Child terms with annotated genes: osmotic stress resistance: increased (glucitol) (18); osmotic stress resistance: increased (sodium chloride) (15); osmotic stress resistance: increased (hygromycin) (1)

Genes whose perturbation gives this phenotype (7):
- RIM2 (Rim2p): null, classical genetics PMID:38927107
- ATH1 (alpha,alpha-trehalase ATH1): null, classical genetics, growth recovery after saline stress PMID:19520725
- GAL83 (Gal83p): overexpression, classical genetics, glucose (30%) PMID:32571355
- TIS11 (Tis11p): null, classical genetics, YPD + glucose (30%) PMID:29931330
- SDS23 (Sds23p): null, classical genetics, YPD + glucose (30%) PMID:29931330
- SNF1 (AMP-activated serine/threonine-protein kinase catalytic subunit SNF1): overexpression, classical genetics, glucose (30%) PMID:32571355
- HAP4 (transcription factor HAP4): null, classical genetics PMID:38927107

Further genes annotated to more specific terms (32):
ARO1 BIM1 CPA1 EGO4 ELP3 GAL11 GLN3 GLO3 INA17 LHP1 MSN4 OM14 PAL1 PHO23 PIL1 RAD55 RCN1 RIM15 RPA43 RPB2 RPC53 RPD3 RRT14 RSA3 SAT4
SHP1 SIT4 SWI3 SWI4 TPK1 YCR102C YGR016C-A
